Personality Change
Homo sapiens, Harmonizome dataset DisGeNET Gene-Phenotype Associations

Link: https://www.disgenet.org/browser/0/1/0/C0240735
Set type: phenotype
Association: gene-phenotype associations curated from genetic association studies
Measurement: genetic association by data aggregation from genome-wide association and other genetic association studies

Genes (42):
- ADH1C (alcohol dehydrogenase 1C (class I), gamma polypeptide)
- ATP7B (ATPase copper transporting beta)
- ATXN2 (ataxin 2)
- BCHE (butyrylcholinesterase)
- C9orf72 (C9orf72-SMCR8 complex subunit)
- CHMP2B (charged multivesicular body protein 2B)
- CSF2 (colony stimulating factor 2)
- DCTN1 (dynactin subunit 1)
- EIF2B1 (eukaryotic translation initiation factor 2B subunit alpha)
- EIF2B2 (eukaryotic translation initiation factor 2B subunit beta)
- EIF2B3 (eukaryotic translation initiation factor 2B subunit gamma)
- EIF2B4 (eukaryotic translation initiation factor 2B subunit delta)
- EIF2B5 (eukaryotic translation initiation factor 2B subunit epsilon)
- GBA1 (glucosylceramidase beta 1)
- GLUD2 (glutamate dehydrogenase 2)
- GRN (granulin precursor)
- HLA-DQB1 (major histocompatibility complex, class II, DQ beta 1)
- HTRA1 (HtrA serine peptidase 1)
- HTT (huntingtin)
- JPH3 (junctophilin 3)
- LAMC2 (laminin subunit gamma 2)
- LMNB1 (lamin B1)
- MAPT (microtubule associated protein tau)
- MOG (myelin oligodendrocyte glycoprotein)
- NR4A2 (nuclear receptor subfamily 4 group A member 2)
- PAEP (progestagen associated endometrial protein)
- PLA2G6 (phospholipase A2 group VI)
- PNPLA6 (patatin like domain 6, lysophospholipase)
- PRNP (prion protein (Kanno blood group))
- PSEN1 (presenilin 1)
- RNF216 (ring finger protein 216)
- SNCA (synuclein alpha)
- SNCAIP (synuclein alpha interacting protein)
- SQSTM1 (sequestosome 1)
- TBK1 (TANK binding kinase 1)
- TBP (TATA-box binding protein)
- TIMM8A (translocase of inner mitochondrial membrane 8A)
- TMEM106B (transmembrane protein 106B)
- TREM2 (triggering receptor expressed on myeloid cells 2)
- TYROBP (transmembrane immune signaling adaptor TYROBP)
- VCP (valosin containing protein)
- VPS13A (vacuolar protein sorting 13 homolog A)
